GO term: thyroid hormone metabolic process
Species: Gallus gallus
Database: Gene Ontology annotations
Description: The chemical reactions and pathways involving any of the compounds secreted by the thyroid gland, largely thyroxine and triiodothyronine.
Identifier: GO:0042403
Synonyms: thyroid hormone metabolism
Parent terms: is a modified amino acid metabolic process; is a phenol-containing compound metabolic process; is a hormone metabolic process
Child terms with annotated genes: thyroid hormone generation (4); thyroid hormone catabolic process (4)
Aspect: biological process
Evidence codes: IBA biological aspect of ancestor; IDA direct assay; IEA electronic annotation

Genes annotated directly (7):
- DIO3 (deiodinase, iodothyronine type III): involved in, IBA; IEA
- IYD (iodotyrosine deiodinase): involved in, IEA
- CRYM (crystallin mu): involved in, IBA
- DIO2 (deiodinase, iodothyronine type II): involved in, IBA; IEA
- A0A8V0XJF1: involved in, IBA; IEA
- DIO1 (deiodinase, iodothyronine type I): involved in, IBA
- SULT1B1 (sulfotransferase family 1B member 1): involved in, IDA PMID:15234270

Further genes annotated to more specific terms (3):
CTSB, TG, TPO
